# ATOH1 (atonal bHLH transcription factor 1)

Organism: Homo sapiens
Source: ChEA3 tissue library, ovary
Content: genes co-expressed with the factor in samples of this tissue

Co-expressed genes (300):
HMGB1P10, HNRNPUP1, SLC47A1P1, EIF4A2P1, MS4A6E, RP11-66N5.2, RP11-728L1.1, MARK2P13, RP11-360K13.2, PRPF38AP2, HMGB1P1, RP11-286B5.1, FNTAP1, RP11-618I10.2, MRRFP1, RP3-476K8.4, CRYZP2, RP11-621H8.2, CTD-3107M8.1, NFYAP1, TEX13A, RP11-629O19.1, TCEA1P4, NRBF2P4, AC016561.1,
RP3-407E4.4, TMIGD2, IQCF2, CTD-2228K2.1, CCL17, RP11-589F4.2, AC092641.2, RP11-583F2.1, SLC17A8, RP11-1134I14.2, HMGB3P4, HEPACAM2, HNRNPA1P17, OR7E163P, PRIM1, RP3-509I19.1, EEF1DP7, ESRRAP1, MTND4P14, PEX5, TRIM31, USP30, AC002075.3, OSTCP5, RP11-337A23.5,
TBCAP1, RP11-214K3.5, RP11-536P16.5, MED28P7, LIAS, IQSEC2, KRTAP5-1, RP11-795F19.5, AC005102.1, RP11-254B13.4, SOX30, ENPP7P8, FARP2, RP11-123K3.4, VWC2, HTR7P1, PRLHR, LUZP2, RP11-792A8.1, RP11-219A15.1, KRTAP5-11, MTCO3P21, OR5P2, AC006033.22, NENFP1,
RP11-47F1.1, GTF2IP8, UNC45A, HNRNPKP5, AC068522.4, RP3-406A7.5, RAP1GAP2, KRT17P4, CALM2P3, RPS7P7, RP11-544O24.2, ACOT1, CH17-39B16.5, HRC, RAB40AL, GPR78, RP11-266L9.6, OSTCP6, CNNM1, CABYR, RP11-723O4.6, TRIM60P19, PLEKHA8P1, GPKOW, OR51V1,
PFN1P8, GALC, DPY19L1P1, ACRV1, COQ10A, RP11-510I21.1, ACTN4P1, PSPC1P2, RPL36AP15, FDX1P1, RP11-358L22.2, SCN3A, AP000936.1, RP11-761N21.2, RP11-82H13.2, GAPDHP32, HMGN2P6, IAPP, OIP5, PRSS55, RP11-74K11.1, IGHV3-35, DYDC2, ZNF2, RP11-266L9.3,
CLK2P1, WDR27, AL590762.6, MAGEC1, RP11-88E18.1, LRP8, TMPRSS11BNL, RP11-401E9.3, PRKAR1AP1, CTPS1, THSD7A, USP8P1, COX6A1P2, TMEM234, RP11-215A19.2, TRIP10, RXRB, PRDM13, TBC1D3JP, PGDP1, HSPE1P3, TRPM4, SPATA9, RPL41P2, MTCO1P24,
DRC1, ZNF230, AC091654.7, RP11-34P1.2, RP11-351I21.6, EIF4A1P6, PLCD4, EIF4BP2, GS1-184P14.2, ANGPTL8, IL17RB, TRIM15, CD200R1L, SUCLA2P1, HNRNPLP2, ALDH3A1, MGAT5B, MAP7, RP11-598D12.1, ZACN, ODAPH, RP11-366M4.11, KCTD18, EEF1A1P33, RNF222,
ATP8A2P3, KRT8P43, CDRT15P5, C2CD2, TM9SF4, CEP95, ZNF169, ZNF329, CKAP2P1, AP3B2, KCNIP2, ACAD8, SNRPFP1, PDE1C, RAC1P1, AC016549.1, RP11-345J13.1, MICOS10P3, HMGB3P13, ZSCAN26, RP11-690G19.4, GABRA5, HMGN2P3, ELOA, STEAP1B,
C2orf42, GOLGA8VP, CATSPERZ, STX6, ZNF157, HSPA9P1, PTPRN2, STKLD1, TRAM2, AC007679.4, B3GNT6, PLEKHG6, ATXN2L, KRT8P17, TRIM58, RP5-1028K7.3, ZNF714, GUSBP2, RPL3P6, RP5-1009N12.1, EPHB1, XAGE1B, RPL23AP97, UBE2G1, NEFHP1,
ZNF80, RP1-101G11.2, TMEM236, EEF1A1P1, HSF4, NKX2-1, PSG9, AD000091.3, TTPAL, FEZ2, GNGT2, CLDN14, UCN, ETFB, BTBD8, UBE2Q2P2, OTOP2, CLHC1, CLIC4P3, RANBP1, SMG6, HMGA1, RP11-82O19.2, LA16C-349E11.1, RP11-317B17.4,
WDR76, BEAN1, RPSAP1, CCDC162P, FTH1P12, GNGT1, TRIM60P14, TEX56P, SLC35G5, SEC14L2, CEP85, OR2T8, POM121L4P, USP8, BUB1, RHOBTB3, OLFML2B, RP11-85G20.2, BTD, LY6K, EIF2B5, ACOXL, TLCD1, PRPSAP2, PRDM8,
RP4-641G12.4, SNRNP27, CAPN8, APOBEC2, QSOX2, DQX1, UGT1A3, GRIK1, SEC16B, PPIAP9, RNF20, SFTA3, KPTN, SERPINB7, AC011330.5, SUGCT, ASXL1, ELOVL2, AC138645.2, SEMA3D, AC079776.4, CCR2, RP11-673D15.9, BARHL2, KCNG1
